# penetration of zona pellucida

Organism: Sus scrofa
Source: Gene Ontology annotations
Aspect: biological process
Evidence codes: IBA biological aspect of ancestor; ISS sequence or structural similarity

The infiltration by sperm of the zona pellucida to reach the oocyte. The process involves digestive enzymes from a modified lysosome called the acrosome, situated at the head of the sperm.

Genes annotated directly (2):
- HYAL3 (hyaluronidase 3): involved in, ISS
- TNP2 (transition protein 2): involved in, IBA

Identifier: GO:0007341
Parent terms: is a multi-multicellular organism process; is a multicellular organismal reproductive process; part of single fertilization
